# autosomal recessive limb-girdle muscular dystrophy type 2Z

Organism: Rattus norvegicus
Source: Rat Genome Database disease ontology annotations
Evidence codes: ISO sequence orthology

An autosomal recessive limb-girdle muscular dystrophy that is characterized by young-adult onset of slowly progressive proximal upper and lower limb muscle weakness and atrophy and that has material basis in homozygous mutation in the POGLUT1 gene on chromosome 3q13.

Genes annotated directly (1):
- Poglut1 (protein O-glucosyltransferase 1): ISO from OMIM; ISO from ClinVar PMID:25741868

Identifier: DOID:0080762
Synonyms: AUTOSOMAL RECESSIVE LIMB-GIRDLE MUSCULAR DYSTROPHY TYPE 2R1; LGMD2Z; LGMDR21; LGMD type 2Z; limb-girdle muscular dystrophy 21; limb-girdle muscular dystrophy type 2Z
Parent terms: is a autosomal recessive limb-girdle muscular dystrophy
